Gene set: LNCAPCLONEFGC
Species: Homo sapiens
Database: Harmonizome dataset DepMap CRISPR Gene Dependency
Description: Prostate Adenocarcinoma cell line (Cancer Dependency Map)
Link: https://depmap.org/portal/cell_line/ACH-000977
Set type: cell line
Association: gene-cell line associations by sensitivity of cell line to gene knockdown
Measurement: relative cell proliferation

Genes (268):
AR, SLC16A10, ETV1, HOXB13, UBP1, HADHB, FKBP4, SLC43A1, KATNA1, GHITM, GATA2, ASXL1, CCNI, SKI, NKX3-1, AGPAT5, PPTC7, UGT2B7, WDR62, FAM110A, GTPBP2, NT5C3A, MARCHF8, PRAMEF12, CCAR2,
TBX3, GPRIN3, CMPK2, IFNA21, DIS3L, UPF3B, ZBTB7B, OR1M1, HADHA, FBXL4, CCDC181, LPA, RBFOX3, RPL22L1, AKT1, PALM, PREPL, EDRF1, NSUN3, FOXA1, TFAP2C, CLUH, SET, SVIP, PTGES3,
CR1L, RAET1G, TCEAL3, EZH2, ZNF214, SKIC3, MTCL2, GRHL2, ALKBH1, ZNF124, ATP7A, FOLH1, ZNF587, DAZAP1, KCTD9, ZNF699, NANP, CALM1, FLCN, OR10G4, STX12, SLC2A4RG, TMEM45B, UGT2B28, PNPLA8,
ZNF766, KDM4B, TPPP, COLEC11, HAX1, OR51G2, UGT2B11, SLC25A25, UGT2A3, TRMT11, RGS21, SELENOK, HTRA2, SKIC2, MDM4, KRT15, OR13C4, MTIF2, OR4K15, TPD52L2, MARCHF11, TUBA3E, TRIT1, NF2, MRM3,
OR2L5, TMC2, CEP350, IRF9, CASZ1, MTIF3, KRTAP10-2, MAGEA4, CTH, ZBTB48, TACO1, MIIP, GPC2, USP46, GTPBP10, TP53I3, TMEM18, PARL, TLDC2, OR2M3, NCOA1, FETUB, GTPBP8, EOLA1, OR4A5,
OR8J1, CHCHD3, DENND1C, C20orf202, VPS36, ZNF705B, HMBS, ZMIZ1, TLK1, ZFR, THRA, SLC30A9, MEMO1, IQCE, TSC2, WDR20, RNF41, RAI14, GTPBP3, ZCCHC17, FXYD1, KMT2A, UQCC3, FAM174B, UBE2Q1,
CCDC92, CDKAL1, FCHO2, OR5B2, ARL2BP, MME, GLUL, PPM1D, OCLN, SUSD4, TAGLN2, ERICH5, OR9A2, KLK6, RING1, MTERF3, CLPB, RFTN2, OR10H2, HNRNPA3, PAK2, LILRA5, MIX23, NSFL1C, MTG1,
NLRP2, PF4, CCDC74A, ZNF706, POLQ, YBEY, GABARAP, TMEM70, ATP1B1, EPC1, TEDC1, DOT1L, SLC22A17, ADRM1, TAL2, FANK1, EIF3K, RNF213, EED, SPG21, NDEL1, TFB1M, PRR12, GTPBP1, UQCC1,
BRAP, OR2V2, TLE5, ATF5, MIER3, UGT1A3, HOMER2, CBX4, DNAJC19, TMEM64, KRT86, CEP83, SLTM, IFT122, ZNF513, TEPSIN, RCOR1, GPR149, AP3S1, C1orf162, HSPA14, KIAA2013, KRT23, KRTAP12-4, CXCL2,
FAM86B2, RBIS, COA8, OR5K3, TSC1, CEBPA, ANKAR, RIPOR2, MGMT, ZMYND8, SLC35D1, CELF1, TREM1, OR1E2, TPRG1L, ZNF776, MRM2, ZNF34, VTI1B, SPATS2L, FNIP1, CDIN1, CD33, TMPRSS11E, STAG2,
MAF1, CXCL1, ALAD, SCO1, ARPP19, OR2T8, PDCD6, PRRT4, CLSTN1, PLG, SAMD4B, HSD17B12, CAPZA1, GOLGA6D, ENKD1, CHP1, METTL25, PIN4
